RSC-type complex
Saccharomyces cerevisiae S288C, Gene Ontology annotations

A SWI/SNF-type complex that contains a bromodomain containing-protein, such as yeast Rsc1 or Rsc4 or mammalian PB1/BAF180. The RSC complex is generally recruited to RNA polymerase III promoters and is specifically recruited to RNA polymerase II promoters by transcriptional activators and repressors; it is also involved in non-homologous end joining.

Identifier: GO:0016586
Synonyms: PBAF complex; Polybromo- and BAF containing complex; SWI/SNF complex B
Parent terms: is a SWI/SNF superfamily-type complex
Aspect: cellular component
Evidence codes: IBA biological aspect of ancestor; IDA direct assay; IEA electronic annotation; IGI genetic interaction; IMP mutant phenotype; IPI physical interaction

Genes annotated directly (17):
- ARP7 (Arp7p): part of, IDA PMID:10619019; IDA PMID:12183366; IPI PMID:31886770; IDA PMID:9844636
- ARP9 (Arp9p): part of, IDA PMID:10619019; IDA PMID:12183366; IPI PMID:31886770; IDA PMID:9844636; 1 more
- HTL1 (Htl1p): part of, IDA PMID:12417720; IPI PMID:31886770
- LDB7 (Ldb7p): part of, IDA PMID:10619019; IDA PMID:12183366; IDA PMID:16204215; IGI with RSC3 PMID:16204215; 5 more
- NPL6 (Npl6p): part of, IDA PMID:10619019; IDA PMID:12183366; IDA PMID:14729968; IPI PMID:31886770; 1 more
- RSC1 (RSC subunit protein RSC1): part of, IDA PMID:10619019; IPI PMID:31886770; IEA; IBA
- RSC2 (Rsc2p): part of, IDA PMID:10619019; IDA PMID:12183366; IPI PMID:31886770; IEA; 1 more
- RSC3 (Rsc3p): part of, IDA PMID:10619019; IDA PMID:11336698; IPI PMID:31886770
- RSC30 (Rsc30p): is active in, IDA PMID:32188943 | part of, IDA PMID:11336698; IDA PMID:12183366; IPI PMID:31886770
- RSC4 (Rsc4p): part of, IDA PMID:10619019; IDA PMID:12183366; IPI PMID:31886770; IEA; 1 more
- RSC58 (Rsc58p): part of, IDA PMID:12052880; IPI PMID:31886770; IBA
- RSC6 (Rsc6p): part of, IDA PMID:10619019; IDA PMID:12183366; IPI PMID:31886770; IDA PMID:8980231
- RSC8 (Rsc8p): part of, IDA PMID:10619019; IDA PMID:12183366; IPI PMID:31886770; IDA PMID:8980231
- RSC9 (Rsc9p): part of, IDA PMID:10619019; IDA PMID:11931764; IDA PMID:12183366; IPI PMID:31886770; 1 more
- RTT102 (Rtt102p): part of, IDA PMID:14729968; IPI PMID:31886770; IEA
- SFH1 (Sfh1p): is active in, IDA PMID:31672915 | part of, IDA PMID:10619019; IDA PMID:12183366; IPI PMID:31886770; IDA PMID:9154831; 1 more
- STH1 (RSC chromatin remodeling complex ATPase subunit STH1): part of, IDA PMID:10619019; IDA PMID:12183366; IPI PMID:31886770; IDA PMID:8980231; 1 more
